Organism: Homo sapiens
Source: Harmonizome dataset GO Biological Process Annotations 2023
Set type: biological process
Association: gene-biological process associations from curated gene annotations
Measurement: association by literature curation

Genes (282):
ATP1B3, MCOLN2, SLC12A1, KCNS1, KCNK13, SCNN1A, KCNH4, ASIC2, KCNF1, TRPA1, SLC30A5, KCNC4, TRPM5, TRPM7, PKD1, KCNK16, NOX5, MCOLN1, SLC30A2, SLC41A2, TMCO1, ATP2C2, TRPC6, ATP6V0E1, UCP3,
SLC9A6, KCNA2, DMAC2L, SLC4A11, SLC39A7, SLC6A3, ATP5PO, SLC39A1, TRPV4, SLC6A9, ATP2B4, LRRC55, SLC30A10, TMEM175, KCNJ2, SLC6A20, SLC6A13, ATP6AP2, ATP6AP1, TRPM1, ATP6V0A1, KCNK5, ATP6V0D1, SLC11A1, TRPV2,
SLC41A1, SLC30A3, TRPC4, NNT, ATP5MF, SLC6A16, SLC9A3, KCNA5, TRPM4, SLC6A8, KCNA7, SLC6A12, KCNK17, KCNA3, KCNN4, SCARA5, ANO6, NALCN, PKD2L1, HCN4, ATP6V1B1, SLC6A7, KCNB2, CNGA3, KCNA1,
SCN4A, TRPM2, SLC46A1, ATP6V1D, SLC39A5, CACNA1A, SLC6A14, SLC39A13, SLC9A5, ASIC3, ATP6V1F, SCN4B, KCNH8, SLC30A8, KCNK1, ATP2A1, SLC9A2, KCND1, SLC39A14, TRPM3, ABCC8, GRIN2C, SLC6A19, ATP6V0E2, KCNK10,
CNGB3, SLC24A3, CACNA1G, SCN1B, KCNH7, ATP6V0B, KCNQ4, ATP6V1H, OTOP1, CLU, SLC12A4, SLC8A2, KCNE2, SLC4A8, SLC6A4, TRPV5, SLC9C2, SLC12A3, KCNH2, SLC9A9, SLC36A3, OTOP2, TRPV1, ATP1A3, KCNQ5,
CACNG1, KCNG2, SCN2B, KCNQ3, CNGA2, SLC24A1, ATP1B1, KCNC2, ATP2A3, SLC30A1, SLC39A4, SLC9A7, ATP6V1E1, ABCB8, KCNK18, SLC24A4, KCNB1, MCOLN3, KCND2, GRIN2B, SLC24A2, SLC8A3, P2RX7, SCNN1G, LRRC26,
RNASEK, KCNA10, ABCC9, KCNA4, KCNC1, SLC39A2, CACNA1D, KCNG4, SLC30A4, SLC24A5, KCNJ8, CCDC51, KCNS2, SLC4A4, GAS6, KCNN2, TRPM6, SLC9A8, ATP6V0A4, SCN3B, SLC1A3, TRPC4AP, KCNK15, KCNK12, KCNK4,
GRIN2A, FXYD2, SLC36A1, CACNA1C, SLC12A2, ATP5F1B, SCN2A, KCNS3, HCN3, UCP2, PKD2, SLC9A1, ATP12A, SLC39A11, TRPC1, ASIC1, SLC6A15, KCNK3, KCNQ2, KCNH1, GRIN2D, FKBP1A, SLC6A1, SLC6A6, SLC39A8,
ORAI1, KCNQ1, HCN2, SCNN1D, CNGA1, SCNN1B, ATP6V0C, SLC6A2, SLC8A1, KCNA6, HPN, ATP6V1A, SLC39A6, HCN1, KCNN1, ATP4A, KCNC3, RYR3, KCNN3, KCNK2, TRPC3, COX15, KCNH6, TPCN2, TRPC5,
KCNE1, ATP2A2, KCNH3, LRRC52, SLC6A18, KCNG1, KCNG3, CACNB1, SLC12A6, ATP6V1B2, SLC12A7, KCNV1, ATP6V1C1, KCNK9, ATP1A1, TRPV6, SLC6A11, SLC29A4, TCIRG1, SLC9A4, KCNH5, TMEM165, ASIC5, GRIN1, CACNA1S,
ASIC4, SLC39A9, TRPM8, SLC11A2, ATP1A4, SLC39A3, ATP6V0A2, CACNA2D4, HVCN1, ATP2C1, ITGAV, LRRC38, SCN9A, SLC9C1, CNGA4, KCNJ11, KCNK6, SCN10A, ATP1A2, OTOP3, ABCB7, P2RX4, SLC39A10, TRPV3, KCNV2,
SCN5A, SLC40A1, SLC6A17, SLC36A2, UCP1, CNGB1, KCNK7

Set: monoatomic cation transmembrane transport
A process in which a cation is transported from one side of a membrane to the other by means of some agent such as a transporter or pore. (Gene Ontology, GO_0098655)
Link: http://amigo.geneontology.org/amigo/term/GO_0098655
